cerebellar granular layer development (GO:0021681)
Mus musculus, miEAA, GO Annotations indirect mature

microRNAs (13):
mmu-miR-24-3p mmu-miR-9-5p mmu-miR-741-3p mmu-miR-124-3p mmu-miR-7b-5p mmu-miR-3064-5p mmu-miR-181a-5p mmu-miR-3085-3p mmu-miR-1948-3p mmu-miR-3470a mmu-miR-3087-3p mmu-miR-7a-5p mmu-miR-568
